StemCell_Macaulay07_150genes
Homo sapiens, GeneSigDB

Table S1. List of all megakaryocyte up-regulated transcripts encoding proteins with transmembrane domains

Tissue: Stem Cell
Study organism: Human
Platform: Custom cDNA Array
Source paper: PMID 17192395, TableS11

Genes (126):
HLA-DPB1, LAT2, ITGA2B, SLC6A20, APOB, GPD2, ICAM2, NDUFA5, CCL5, ANPEP, PPBP, AGPAT2, SYT11, PGAP4, STARD3NL, MLC1, SLC67A1, NPR3, PLXDC2, ST8SIA2, RAMP1, CXCR1, PF4, INSIG2, CD84,
LY6G5C, TSPAN18, TMEM40, FUT8, BTN3A3, SSR1, TREML2, SYNJ2BP, TNFRSF14, PTPRCAP, CAV2, DHCR24, VAMP3, TRPM4, IL9R, TSPAN15, ROBO2, IFITM3, SLC2A6, COMT, XYLT2, PTGER3, C3orf52, CD9, CAV1,
TMEM63A, RHO, SLC24A4, SLC44A1, BACE2, CATSPER1, SLC16A3, PECAM1, PTAFR, ARMCX1, PPIB, ATP13A2, RTN4R, SUCNR1, GJA4, PLP2, RARRES2, NINJ2, HACD1, CD4, VANGL1, HLA-E, PDIA4, SDF2L1, CGRRF1,
ARHGAP42, STXBP2, NT5C3A, HLA-DMA, SELP, CD99L2, TNFRSF1A, IL21R, HLA-DRB5, SPINT2, SLC29A3, PNKD, ATP2A3, SLCO3A1, IFITM2, EMD, ADAM10, NAT8, SYPL1, SLC39A4, PCDH20, LAT, GALNT14, MDK, FCER1G,
VSIG2, TLR9, TM2D2, STOM, SCAMP2, TRAM1, LST1, ARL6IP5, HLA-G, DAD1, GP9, ROBO3, GPR171, RNF130, MEST, NRP1, CD40, CD69, FCER1A, MICA, NPDC1, ITGA6, TEX264, ADGRG1, GP1BA,
MYCT1
